Cell type: Epiblast cells, Epiblast stem cells
Species: Mus musculus
Database: singleCellBase
Subtypes: Post-implantation epiblast cells; E4.5 epiblast; E5.5 epiblast; E6.5 epiblast
Papers: A single cell transcriptional portrait of embryoid body differentiation and comparison to progenitors of the developing embryo
Tissue: Epiblast stem cells

Markers, PMID 30118958 (3):
Dnmt3b, Fgf5, Pou3f1

Markers, PMID 30118958 (10):
Trem2, Gm9732, Manba, H2-M5, Notum, Septin1, Gm8127, Ubd, Enox1, 2410137M14Rik

Markers, PMID 30118958 (10):
Alre, Atox1, BC033916, Hormad1, Mt3, Pla2g1b, Tcea3, Tdrd12, Tmem54, Tuba3a

Markers, PMID 30118958 (10):
- Dpysl2 (dihydropyrimidinase-like 2)
- Hnrnpa0 (heterogeneous nuclear ribonucleoprotein A0)
- Nap1l1 (nucleosome assembly protein 1-like 1)
- Npm1 (nucleophosmin 1)
- Nucleolin (nucleolin multifunctional protein)
- Pbx1 (pre B cell leukemia homeobox 1)
- Rps25 (ribosomal protein S25)
- Set (SET nuclear proto-oncogene)
- Zic2 (zinc finger protein of the cerebellum 2)
- Zic5 (zinc finger protein of the cerebellum 5)
